Organism: Homo sapiens
Source: KEA3, The Kinase Library library
Content: substrates predicted from peptide-array kinase motifs

Predicted substrates (75):
ABCC2, ALK, ANKRD26, ARAP3, ARHGEF12, ARHGEF15, ARHGEF2, CD226, CDK1, CDK11A, CDK11B, CDK2, CDK3, CDK5, CILK1, CSNK2A2, DAPP1, DOK3, EIF4A3, EPHA7, F5, FAT2, GIT1, GTF2E1, HNRNPF,
HNRNPH1, HSP90AA1, HSP90AB1, INPP5D, LIME1, LSM14B, MAGI1, NDFIP2, NIPSNAP1, NPM1, OSBPL11, P3R3URF-PIK3R3, PALMD, PALS1, PDGFRB, PDPK1, PGRMC1, PI4KA, PIK3R1, PIK3R2, PIK3R3, PITX1, PLXNB1, PRAG1, PRKD1,
PTK2B, PTPRT, RABGAP1L, RPL4, SIPA1L1, SKAP1, SKAP2, SMG8, SNRNP70, SNW1, SON, SRSF9, STAM2, SYNE2, TEX2, TJP2, TLR4, TOM1L1, U2SURP, VAV1, VAV2, VAV3, VCP, ZCCHC3, ZNF512

Kinase: SRC (SRC proto-oncogene, non-receptor tyrosine kinase)
